Organism: Homo sapiens
Source: Enrichr library Jensen COMPARTMENTS
Set type: proteins located in a subcellular compartment
Resource: http://compartments.jensenlab.org/

Genes (10):
IDE, PSMC2, PSMC3, PSMC4, PSMC5, PSMC6, PSMD1, PSMD14, PSMD2, UCHL5

Gene set: Cytosolic proteasome complex
